Relations of Homo sapiens POGK in MSigDB transcription factor motif sets, through Pathway Commons

POGK has its expression controlled by ARNT; ATF3; EBF2; LEF1; MAX; MAZ; MYC; MYCN; REL; TEAD1; VDR.